COLO-205
Homo sapiens, Harmonizome dataset COSMIC Cell Line Gene CNV Profiles

Set type: cell line
Association: gene-cell line associations by copy number variation of gene across cell lines
Measurement: copy number variation by microarray

High copy number (91):
LINC00326, TBPL1, TCF21, EYA4, IFNGR1, PERP, IL20RA, OLIG3, NHEG1, IL22RA2, ZFAND3, ALDH8A1, MAP3K5, TBCC, ATP6V0CP3, PDE7B, MTFR2, LOC100130476, BCLAF1, MIR3662, PRPH2, RPL7L1, PEX39, PEX7, SLC35D3,
HBS1L, TNFAIP3, BICRAL, AHI1-DT, BTBD9, UBR2, AHI1, ADCY10P1, TREML2, TREML1, TREML4, TREM2, TREM1, OARD1, APOBEC2, TSPO2, TREML5P, TREML3P, MYB, NFYA, UNC5CL, PGC, PRICKLE4, LINC00951, TDRG1,
LRFN2, GLP1R, FOXP4, KCNK16, TFEB, GLO1, DNAH8, KCNK5, KCNK17, LOC100131047, NCR2, MDFI, SAYSD1, MIR4641, TOMM6, FRS3, TRERF1, C6orf132, PTP4A1, USP49, MRPS10, LOC441155, MOCS1, BYSL, MED20,
GUCA1A, GUCA1B, DAAM2, KIF6, CCND3, TAF8, HMGA1P7, SGK1, SLC2A12, MAP7, MIR4500, SLITRK5, MIR4500HG, SLC25A51P1, PHF3, EYS

Low copy number (3):
- SMAD4 (SMAD family member 4)
- CES1P1 (carboxylesterase 1 pseudogene 1)
- BTNL3 (butyrophilin like 3)
